# N-OMEGA-PROPYL-L-ARGININE

Organism: Homo sapiens
Source: DSigDB
Evidence: ChEMBL activity

Targets (3):
- CYP2C19 (cytochrome P450 family 2 subfamily C member 19): AC50 1995.26 nM; Potency 1995.3 nM
- CYP2C9 (cytochrome P450 family 2 subfamily C member 9): AC50 3981.07 nM; Potency 3981.1 nM
- CYP2D6 (cytochrome P450 family 2 subfamily D member 6 (gene/pseudogene)): AC50 7943.28 nM; Potency 7943.3 nM
